Hyperbilirubinemia type 2
Homo sapiens, Enrichr library Rare Diseases AutoRIF Gene Lists

Set type: genes associated with a disease
Resource: https://amp.pharm.mssm.edu/geneshot/

Genes (158):
ABCA1, ABCB11, ABCB4, ABCC2, ABCC3, ABCC4, ABCG2, ABO, ABR, ADAMTS13, ADM, AFP, AGA, AGT, AIP, ALB, ANG, ANK1, ARC, ATP8B1, BAX, BDNF, BOLL, BORA, BRD4,
C2, C3, C6, CA2, CA3, CARS1, CASP3, CASP8, CAST, CBLC, CCK, CCS, CD14, CD34, CD4, CDA, CDKN1A, CEACAM5, CFP, CGA, CIC, CIT, CNBP, CRP, CXCL10,
CYP1A1, CYP2A6, CYP2C9, CYP3A4, CYP3A5, CYP7A1, DCC, DDT, DMPK, DRG1, EGFR, EMP3, EPB41, EPB42, EPO, FADD, FES, FH, FLT3, G6PD, GALE, GALT, GAN, GBA1, GDF15,
GEM, GPT, HAL, HAMP, HBA1, HBD, HGF, HLA-DRB1, HMOX1, HNF1A, HP, IL10, ITCH, ITPA, KCNJ11, KIN, KIT, KRAS, KY, LARS1, MAL, MARCO, MC2R, MDM2, MOS,
MSN, MTHFR, MYC, MYD88, NOD2, NODAL, NOS2, NPC1, NTS, PCNA, PHIP, PHLDA3, PIP, PNP, POLE, POLK, POMC, POR, PTH, PTPRN, RDX, REG3A, REN, RHD, S100B,
SCT, SEC23B, SERPINA1, SLC22A1, SLC22A6, SLC25A13, SLC4A1, SLC4A1AP, SLCO1B1, SLCO1B3, SPTA1, SPTB, SULT2B1, TGFB1, TJP2, TLE5, TLR2, TLR4, TLR7, TLR8, TNF, TNR, TP53, TPR, TUB,
TYR, UGT1A1, UGT1A3, UGT1A4, UGT1A6, UGT1A7, UGT2B7, VIP
